# MAPK10

Organism: Homo sapiens
Source: Harmonizome dataset Hub Proteins Protein-Protein Interactions
Set type: hub protein
Association: protein-hub protein associations from aggregated protein-protein interaction data
Measurement: association by data aggregation

mitogen-activated protein kinase 10. The protein encoded by this gene is a member of the MAP kinase family. MAP kinases act as an integration point for multiple biochemical signals, and are involved in a wide variety of cellular processes such as proliferation, differentiation, transcription regulation and development. This protein is a neuronal-specific form of c-Jun N-terminal kinases (JNKs). Through its phosphorylation and nuclear localization, this kinase plays regulatory roles in the signaling pathways during neuronal apoptosis. Beta-arrestin 2, a receptor-regulated MAP kinase scaffold protein, is found to interact with, and stimulate the phosphorylation of this kinase by MAP kinase kinase 4 (MKK4). Cyclin-dependent kianse 5 can phosphorylate, and inhibit the activity of this kinase, which may be important in preventing neuronal apoptosis. Four alternatively spliced transcript variants encoding distinct isoforms have been reported. [provided by RefSeq, Jul 2008] (NCBI Entrez Gene Database, 5602)

Genes (179):
ADD1, AFF4, AMPH, ANAPC2, APLP2, APP, ARHGAP12, ARRB1, ARRB2, ASXL2, ATF2, ATN1, BCL2, BCL2L11, BCOR, CCDC6, CCNL1, CDC16, CDC20, CDK1, CDK13, CDK5, CDKN1C, CDKN2A, CEBPB,
CEP290, CEP43, COBL, COIL, CREBBP, CRK, CRKL, CRYAA, DIABLO, DMAP1, DUSP1, DUSP10, DUSP14, DUSP16, DUSP2, DUSP3, DUSP4, DUSP5, DUSP6, DUSP7, DUSP8, DUSP9, EIF2AK2, EIF4B, EIF4EBP1,
ELK1, ELK3, EPS15, EPS15L1, EXOC8, GABBR1, GCH1, GFAP, GRIN1, GRIN2B, GRM5, GRSF1, GTF3C1, GTF3C4, GYS1, HDAC1, HDAC9, HMGA1, HNRNPK, HSF1, HSPA1A, HSPA1B, HSPA1L, HSPA2, HSPA6,
HSPA8, HSPH1, IGSF9B, IQGAP1, IRS1, IRS2, IRS4, ITSN1, JMJD1C, JUN, JUND, KCNAB2, KIF1B, KIF26A, KMT2D, LIFR, LMNB1, MAP2K1, MAP2K4, MAP2K7, MAP4, MAPK10, MAPK8IP1, MAPK8IP2, MAPK8IP3,
MAPK9, MAPKAPK2, MAPKBP1, MARK2, MCL1, MCOLN1, MDC1, MECOM, MEF2A, MOBP, MYC, MYOD1, MYT1, NAP1L1, NCK2, NDEL1, NFATC1, NFATC2, NFATC3, NFATC4, NFIA, NR3C1, NUDT11, NUP214, ORC1,
PCYT1A, PCYT1B, PDS5B, PHACTR1, PLEC, PLIN2, PLK2, PPFIA1, PPP4R2, PRKCQ, PRRC2A, PTPN5, PTPN7, PTPRR, RAC1, RAC2, RAC3, RAD18, RAP1A, RAP1B, RARA, RBM39, RBM6, REXO1, RPAP1,
RPS6KB1, RTN4, RXRA, SARM1, SH3BP5, SHC1, SLC9A1, SNPH, SNTA1, SPAG9, SPTBN1, SRCIN1, SRRM2, SRRT, STMN1, STMN2, SYAP1, SYN1, TAB1, TAF3, TAL2, TCF20, TP53, UNC119, USP20,
USP47, WTAP, ZFYVE16, ZNF239

Link: http://www.ncbi.nlm.nih.gov/gene/5602
